# hyperargininemia

Organism: Drosophila melanogaster
Source: Alliance of Genome Resources disease annotations
Evidence codes: IEA electronic annotation

An urea cycle disorder that involves arginase deficiency resulting in elevated levels of plasma arginine.

Associated genes (1):
- arg (arginase): implicated, CEA (Mi{Trojan-GAL4.1}Arg<MI04492-TG4.1>) PMID:38416643 | implicated via orthology, IEA based on ARG1 (Hsa); IEA based on ARG1 (Hsa), Arg1 (Mmu), argn-1 (Cel)

Identifier: DOID:9278
Synonyms: ARG1 deficiencies; ARG1 deficiency; arginase deficiencies; Arginase Deficiency; arginase deficiency disease; arginase deficiency diseases
Parent terms: is a urea cycle disorder
